G86234IN
Homo sapiens, Enrichr library GlyGen Glycosylated Proteins 2022

Set type: proteins carrying a glycan
Resource: https://www.glygen.org/

Genes (18):
BGN, C3, CD24, CD59, CLU, FMOD, HPX, IFI30, IL18BP, KLK1, LAMP2, LMAN2, LRP1, PCSK2, PIGR, PIK3IP1, PRELP, PTGDS
